TCF21
Homo sapiens, Harmonizome dataset Pathway Commons Protein-Protein Interactions

transcription factor 21. TCF21 encodes a transcription factor of the basic helix-loop-helix family. The TCF21 product is mesoderm specific, and expressed in embryonic epicardium, mesenchyme-derived tissues of lung, gut, gonad, and both mesenchymal and glomerular epithelial cells in the kidney. Two transcript variants encoding the same protein have been found for this gene. [provided by RefSeq, Jul 2008] (NCBI Entrez Gene Database, 6943)

Link: http://www.ncbi.nlm.nih.gov/gene/6943
Set type: interacting protein
Association: protein-protein associations from low-throughput or high-throughput protein-protein interaction data
Measurement: association by data aggregation

Genes (10):
KLF15, LMO4, APLP1, HNF4A, GTF3C5, APEX1, TCF3, TCF4, TCF12, HOXB6
